Disease: prostate carcinoma in situ
Species: Xenopus laevis
Database: Alliance of Genome Resources disease annotations
Description: An in situ carcinoma that is located in the prostate.
Identifier: DOID:8634
Synonyms: carcinoma in situ of prostate; Intraepithelial Prostatic Neoplasias; Prostatic Intraepithelial Neoplasia; Prostatic Intraepithelial Neoplasm; Prostatic Intraepithelial Neoplasms
Parent terms: is a prostate carcinoma; is a in situ carcinoma
Evidence codes: IEA electronic annotation

Associated genes (51):
- amacr.L (alpha-methylacyl-CoA racemase L homeolog): marker via orthology, IEA based on AMACR (Hsa)
- apex1.L (APEX nuclease (multifunctional DNA repair enzyme) 1 L homeolog): marker via orthology, IEA based on APEX1 (Hsa)
- apex1.S (APEX nuclease (multifunctional DNA repair enzyme) 1 S homeolog): marker via orthology, IEA based on APEX1 (Hsa)
- areg.L (Amphiregulin L homeolog): marker via orthology, IEA based on AREG (Hsa)
- areg.S (Amphiregulin S homeolog): marker via orthology, IEA based on AREG (Hsa)
- atm.L (ATM serine/threonine kinase L homeolog): marker via orthology, IEA based on ATM (Hsa)
- aurka.L (aurora kinase A L homeolog): marker via orthology, IEA based on AURKA (Hsa)
- aurka.S (aurora kinase A S homeolog): marker via orthology, IEA based on AURKA (Hsa)
- aurkb.L (aurora kinase B L homeolog): marker via orthology, IEA based on AURKB (Hsa)
- aurkb.S (aurora kinase B S homeolog): marker via orthology, IEA based on AURKB (Hsa)
- btg2.S (BTG family member 2 S homeolog): marker via orthology, IEA based on BTG2 (Hsa)
- carm1.L (coactivator associated arginine methyltransferase 1 L homeolog): marker via orthology, IEA based on CARM1 (Hsa)
- carm1.S (coactivator associated arginine methyltransferase 1 S homeolog): marker via orthology, IEA based on CARM1 (Hsa)
- creb3l4.L (cAMP responsive element binding protein 3-like 4 L homeolog): marker via orthology, IEA based on CREB3L4 (Hsa)
- creb3l4.S (cAMP responsive element binding protein 3-like 4 S homeolog): marker via orthology, IEA based on CREB3L4 (Hsa)
- cyp19a1.L (cytochrome P450 family 19 subfamily A member 1 L homeolog): implicated via orthology, IEA based on CYP19A1 (Hsa)
- fgf6.L (fibroblast growth factor 6 L homeolog): marker via orthology, IEA based on FGF6 (Hsa)
- fgf6.S (fibroblast growth factor 6 S homeolog): marker via orthology, IEA based on FGF6 (Hsa)
- fgf8.L (fibroblast growth factor 8 L homeolog): implicated via orthology, IEA based on FGF8 (Hsa)
- fgf8.S (fibroblast growth factor 8 S homeolog): implicated via orthology, IEA based on FGF8 (Hsa)
- flt1.L (fms-related tyrosine kinase 1 L homeolog): marker via orthology, IEA based on FLT1 (Hsa)
- flt1.S (fms-related tyrosine kinase 1 S homeolog): marker via orthology, IEA based on FLT1 (Hsa)
- fzd4.L (frizzled class receptor 4 L homeolog): marker via orthology, IEA based on FZD4 (Hsa)
- fzd4.S (frizzled class receptor 4 S homeolog): marker via orthology, IEA based on FZD4 (Hsa)
- hdac1.L (histone deacetylase 1 L homeolog): marker via orthology, IEA based on HDAC1 (Hsa)
- hdac1.S (histone deacetylase 1 S homeolog): marker via orthology, IEA based on HDAC1 (Hsa)
- lef1.L (lymphoid enhancer binding factor 1 L homeolog): marker via orthology, IEA based on LEF1 (Hsa)
- lef1.S (lymphoid enhancer binding factor 1 S homeolog): marker via orthology, IEA based on LEF1 (Hsa)
- map2k4.L (mitogen-activated protein kinase kinase 4 L homeolog): marker via orthology, IEA based on MAP2K4 (Hsa)
- map2k4.S (mitogen-activated protein kinase kinase 4 S homeolog): marker via orthology, IEA based on MAP2K4 (Hsa)
- map2k6.L (mitogen-activated protein kinase kinase 6 L homeolog): marker via orthology, IEA based on MAP2K6 (Hsa)
- map2k7.L (mitogen-activated protein kinase kinase 7 L homeolog): marker via orthology, IEA based on MAP2K7 (Hsa)
- map2k7.S (mitogen-activated protein kinase kinase 7 S homeolog): marker via orthology, IEA based on MAP2K7 (Hsa)
- phb1.L (prohibitin 1 L homeolog): marker via orthology, IEA based on PHB1 (Hsa)
- phb1.S (prohibitin 1 S homeolog): marker via orthology, IEA based on PHB1 (Hsa)
- prss8.L (serine protease 8 L homeolog): marker via orthology, IEA based on PRSS8 (Hsa)
- prss8.S (serine protease 8 S homeolog): marker via orthology, IEA based on PRSS8 (Hsa)
- ptgs2.L (prostaglandin-endoperoxide synthase 2 L homeolog): marker via orthology, IEA based on PTGS2 (Hsa)
- ptgs2.S (prostaglandin-endoperoxide synthase 2S homeolog): marker via orthology, IEA based on PTGS2 (Hsa)
- rela.L (RELA proto-oncogene, NF-kB subunit L homeolog): marker via orthology, IEA based on RELA (Hsa)
- rela.S (RELA proto-oncogene, NF-kB subunit S homeolog): marker via orthology, IEA based on RELA (Hsa)
- slc30a4.L (solute carrier family 30 (zinc transporter), member 4 L homeolog): marker via orthology, IEA based on SLC30A4 (Hsa)
- slc30a4.S (solute carrier family 30 (zinc transporter), member 4 S homeolog): marker via orthology, IEA based on SLC30A4 (Hsa)
- smad10.L (SMAD family member 10 L homeolog): marker via orthology, IEA based on SMAD4 (Hsa)
- smad10.S (SMAD family member 10 S homeolog): marker via orthology, IEA based on SMAD4 (Hsa)
- smad4.L (SMAD family member 4 L homeolog): marker via orthology, IEA based on SMAD4 (Hsa)
- smad4.S (SMAD family member 4 S homeolog): marker via orthology, IEA based on SMAD4 (Hsa)
- st14.L (suppression of tumorigenicity 14 L homeolog): marker via orthology, IEA based on ST14 (Hsa)
- st14.S (suppression of tumorigenicity 14 S homeolog): marker via orthology, IEA based on ST14 (Hsa)
- tp63.L (tumor protein p63 L homeolog): marker via orthology, IEA based on TP63 (Hsa)
- tp63.S (tumor protein p63 S homeolog): marker via orthology, IEA based on TP63 (Hsa)
